GO term: regulation of systemic arterial blood pressure by endothelin
Species: Rattus norvegicus
Database: Gene Ontology annotations
Description: The process in which endothelin modulates the force with which blood passes through the circulatory system. Endothelin is a hormone that is released by the endothelium, and it is a vasoconstrictor.
Identifier: GO:0003100
Parent terms: is a regulation of systemic arterial blood pressure by hormone
Child terms with annotated genes: endothelin maturation (1)
Aspect: biological process
Evidence codes: IBA biological aspect of ancestor; IEA electronic annotation; ISO sequence orthology

Genes annotated directly (5):
- Edn1 (endothelin 1): involved in, IBA; IEA; ISO
- Edn2 (endothelin 2): involved in, IBA; ISO
- Edn3 (endothelin 3): involved in, IBA; ISO
- Nos3 (nitric oxide synthase 3): involved in, ISO
- Rhoa (ras homolog family member A): acts upstream of or within, ISO

Further genes annotated to more specific terms (1):
Ece1
